Organism: Candida dubliniensis CD36
Source: Gene Ontology annotations
Aspect: molecular function
Evidence codes: IEA electronic annotation

Genes annotated directly: enables, IEA (6):
YDJ1 CDC37 CD36_34010 MDJ1 CD36_50380 CD36_61570

Further genes annotated to more specific terms (2):
SBA1 ZUO1

GO term: heat shock protein binding
Binding to a heat shock protein, a protein synthesized or activated in response to heat shock.
Identifier: GO:0031072
Parent terms: is a protein binding
Child terms with annotated genes: Hsp70 protein binding (5); Hsp90 protein binding (1)
